Organism: Homo sapiens
Source: Enrichr library Rummagene signatures
Set type: gene sets mined from supplementary tables of open-access papers
Resource: https://rummagene.com/

Labelled up (20):
- ABL2 (ABL proto-oncogene 2, non-receptor tyrosine kinase)
- ARID1B (AT-rich interaction domain 1B)
- ATP1B1 (ATPase Na+/K+ transporting subunit beta 1)
- CAP1 (cyclase associated actin cytoskeleton regulatory protein 1)
- CD24 (CD24 molecule)
- CDH4 (cadherin 4)
- DDR2 (discoidin domain receptor tyrosine kinase 2)
- DLG5 (discs large MAGUK scaffold protein 5)
- GNAQ (G protein subunit alpha q)
- INHBA (inhibin subunit beta A)
- NCOR2 (nuclear receptor corepressor 2)
- NTN1 (netrin 1)
- PDPR (pyruvate dehydrogenase phosphatase regulatory subunit)
- PPFIA2 (PPFI scaffold protein A2)
- RALBP1 (ralA binding protein 1)
- SIRPA (signal regulatory protein alpha)
- SLC25A12 (solute carrier family 25 member 12)
- STX3 (syntaxin 3)
- TBCD (tubulin folding cofactor D)
- TRIO (trio Rho guanine nucleotide exchange factor)

Gene list: PMC9538974-JCB 202111137 TableS3.xlsx-AD16 EX527 Up Genes GO BP-Unnamed 76
Study: PMC9538974
